# mitochondrial translational elongation

Organism: Schizosaccharomyces pombe
Source: Gene Ontology annotations
Aspect: biological process
Evidence codes: EXP inferred from experiment; IBA biological aspect of ancestor; IEA electronic annotation; IGI genetic interaction; ISO sequence orthology

The successive addition of amino acid residues to a nascent polypeptide chain during protein biosynthesis in a mitochondrion.

Genes annotated directly (4):
- guf1 (GTPase GUF1): involved in, ISO
- mef1 (mitochondrial translation elongation factor G): involved in, IBA; IEA
- tsf1 (translation elongation factor EF-Ts Tsf1): involved in, EXP PMID:15695360; IGI with UniProtKB:P43897 PMID:15695360; IBA
- tuf1 (translation elongation factor EF-Tu Tuf1): involved in, EXP PMID:15695360; IBA; IEA

Identifier: GO:0070125
Synonyms: mitochondrial translation elongation
Parent terms: is a translational elongation; part of mitochondrial translation
